Naive Regulatory T (Treg) cell:Peripheral Blood
Homo sapiens, Enrichr library CellMarker Augmented 2021

Set type: marker genes of a cell type
Resource: http://biocc.hrbmu.edu.cn/CellMarker/

Genes (101):
- ALOX5AP (arachidonate 5-lipoxygenase activating protein)
- AOAH (acyloxyacyl hydrolase)
- ARHGAP15 (Rho GTPase activating protein 15)
- ARHGAP25 (Rho GTPase activating protein 25)
- ARHGAP30 (Rho GTPase activating protein 30)
- ARHGAP9 (Rho GTPase activating protein 9)
- BIN2 (bridging integrator 2)
- C16orf54 (chromosome 16 open reading frame 54)
- C1orf162 (chromosome 1 open reading frame 162)
- CCL4 (C-C motif chemokine ligand 4)
- CCR5 (C-C motif chemokine receptor 5)
- CD2 (CD2 molecule)
- CD244 (CD244 molecule)
- CD300A (CD300a molecule)
- CD37 (CD37 molecule)
- CD3E (CD3 epsilon subunit of T-cell receptor complex)
- CD4 (CD4 molecule)
- CD40LG (CD40 ligand)
- CD48 (CD48 molecule)
- CD5 (CD5 molecule)
- CD52 (CD52 molecule)
- CD53 (CD53 molecule)
- CD6 (CD6 molecule)
- CD84 (CD84 molecule)
- CST7 (cystatin F)
- CTSS (cathepsin S)
- CYTH4 (cytohesin 4)
- CYTIP (cytohesin 1 interacting protein)
- DOCK2 (dedicator of cytokinesis 2)
- DOK2 (docking protein 2)
- DPEP2 (dipeptidase 2)
- EVI2A (ecotropic viral integration site 2A)
- EVI2B (ecotropic viral integration site 2B)
- FGR (FGR proto-oncogene, Src family tyrosine kinase)
- GBP5 (guanylate binding protein 5)
- GIMAP1 (GTPase, IMAP family member 1)
- GIMAP2 (GTPase, IMAP family member 2)
- GIMAP4 (GTPase, IMAP family member 4)
- GIMAP5 (GTPase, IMAP family member 5)
- GIMAP6 (GTPase, IMAP family member 6)
- GIMAP7 (GTPase, IMAP family member 7)
- GIMAP8 (GTPase, IMAP family member 8)
- GMFG (glia maturation factor gamma)
- GPR171 (G protein-coupled receptor 171)
- GPR183 (G protein-coupled receptor 183)
- GPR65 (G protein-coupled receptor 65)
- GVINP1 (GTPase, very large interferon inducible pseudogene 1)
- HAVCR2 (hepatitis A virus cellular receptor 2)
- HCLS1 (hematopoietic cell-specific Lyn substrate 1)
- HCST (hematopoietic cell signal transducer)
- ICOS (inducible T cell costimulator)
- IKZF1 (IKAROS family zinc finger 1)
- IL10RA (interleukin 10 receptor subunit alpha)
- IL12RB1 (interleukin 12 receptor subunit beta 1)
- IL16 (interleukin 16)
- IL2RA (interleukin 2 receptor subunit alpha)
- IL2RG (interleukin 2 receptor subunit gamma)
- IL7R (interleukin 7 receptor)
- ITGAL (integrin subunit alpha L)
- ITGB2 (integrin subunit beta 2)
- ITK (IL2 inducible T cell kinase)
- JAML (junction adhesion molecule like)
- LAIR1 (leukocyte associated immunoglobulin like receptor 1)
- LAPTM5 (lysosomal protein transmembrane 5)
- LCP2 (lymphocyte cytosolic protein 2)
- LILRB2 (leukocyte immunoglobulin like receptor B2)
- LSP1 (lymphocyte specific protein 1)
- LST1 (leukocyte specific transcript 1)
- MYO1F (myosin IF)
- MYO1G (myosin IG)
- NCF4 (neutrophil cytosolic factor 4)
- NCKAP1L (NCK associated protein 1 like)
- NKG7 (natural killer cell granule protein 7)
- P2RY10 (P2Y receptor family member 10)
- PARVG (parvin gamma)
- PIK3CG (phosphatidylinositol-4,5-bisphosphate 3-kinase catalytic subunit gamma)
- PIK3R5 (phosphoinositide-3-kinase regulatory subunit 5)
- PLEK (pleckstrin)
- PRF1 (perforin 1)
- PSTPIP1 (proline-serine-threonine phosphatase interacting protein 1)
- PTPN7 (protein tyrosine phosphatase non-receptor type 7)
- PTPRC (protein tyrosine phosphatase receptor type C)
- PYHIN1 (pyrin and HIN domain family member 1)
- RASAL3 (RAS protein activator like 3)
- RCSD1 (RCSD domain containing 1)
- SAMSN1 (SAM domain, SH3 domain and nuclear localization signals 1)
- SASH3 (SAM and SH3 domain containing 3)
- SELPLG (selectin P ligand)
- SLA (Src like adaptor)
- SLAMF1 (signaling lymphocytic activation molecule family member 1)
- SLAMF6 (SLAM family member 6)
- SNX20 (sorting nexin 20)
- TAGAP (T cell activation RhoGTPase activating protein)
- TIPE2 (TNF alpha induced protein 8 like 2)
- TNFRSF1B (TNF receptor superfamily member 1B)
- TNFSF8 (TNF superfamily member 8)
- TRAC (T cell receptor alpha constant)
- TRAF3IP3 (TRAF3 interacting protein 3)
- TRAT1 (T cell receptor associated transmembrane adaptor 1)
- TRBC1 (T cell receptor beta constant 1)
- TYROBP (transmembrane immune signaling adaptor TYROBP)
